# meiotic nuclear division

Organism: Rattus norvegicus
Source: Gene Ontology annotations
Aspect: biological process
Evidence codes: ISO sequence orthology

One of the two nuclear divisions that occur as part of the meiotic cell cycle.

Genes annotated directly (2):
- Mxd3 (Max dimerization protein 3): involved in, ISO
- Rab24 (RAB24, member RAS oncogene family): involved in, ISO

Further genes annotated to more specific terms (201):
Ddb1, Sirt7, Dctn4, Cep63, Ccne1, Meioc, Spo11, Ndc80, Bag6, Brdt, Actr3, Meikin, Spidr, Zwint, Uchl3, Catsperz, Ubr2, Fancd2, Rad51, Ska2, Haspin, Rmi1, Terf1, Ankrd31, Kif18a,
Terb2, Tdrd12, Syce1, Ndc1, Capzb, Eme1, Meiob, Nuf2, Golga2, Ncapd3, Spata22, Pten, Brip1, Mlh3, Eme2, Ccnb1ip1, Kash5, Washc5, Kctd19, Spire2, Septin1, Asb7, Syde1, Zcwpw1, Rpl10l,
Syce2, Hormad1, Top6bl, Ubb, Capza1, Cpeb1, Fmn2, Fancm, Terb1, Syce1l, Ttk, Wnt2, Dctn5, Rnf212, Swsap1, Cenpe, Ago4, Shcbp1l, Dctn2, Hfm1, Brca2, Ncaph2, Psmd13, Majin, Foxj2,
Msh4, Sycp1, Mcmdc2, Mre11, Espl1, Fanca, Skp1, Rad51c, Aspm, Ankle1, Wee2, Rhoa, Ncaph, Mus81, Morc2b, Atm, Tex11, Knl1, Actr2, Tex19.1, Incenp, Mael, Aurka, Dcaf13, Fignl1,
Ccne2, Sgo1, Top2a, Mlh1, Fbxo47, Actr1a, Prkar1a, Sycp3, Tex19.2, Slc2a8, Spire1, Cenpx, Hormad2, Chtf18, Zscan21, Rad21l1, Siah1, Msh5, Cdc25b, Ercc4l1, Pttg1, Trip13, Top2b, Tex12, Foxj3,
Firrm, Tex15, Tesmin, Sgo2, Cenpv, Mnd1, Tex14, Orc4, Slc25a31, Shoc1, Tdrkh, Fbxo5, Sun1, Marf1, Asz1, Dnmt3l, Cks2, M1ap, Sycp2, Rspo1, Rbm46, Rad50, Ska1, Plk1, Dazl,
Psmc3ip, Zfp541, Ing2, Spdya, Hspa2, Stag3, Ska3, Smc4, Ereg, Ehmt2, Mov10l1, Dctn6, Suv39h2, Mei4, Mybl1, Six6os1, Iho1, Rnf212b, Slx4, Rec8, Tdrd9, Syce3, Dctn1, Hsf5, Wapl,
Mei1, Dctn3, Ccnb2, Birc5, Actr10, Gsk3b, Ercc4, Zswim7, Prdm9, Smc2, Bend2, Hsf1, C14h1orf146, Ppp2r1a, Mastl, Dmc1, Cyp26b1, Hsf2bp, Btbd18, Pnma5, Washc1, Dmrtc2, Ube2b, Actb, Ddx4,
Brme1

Identifier: GO:0140013
Synonyms: meiosis
Parent terms: is a nuclear division; is a meiotic cell cycle process
Child terms with annotated genes: meiosis I (146); meiosis II (2); male meiotic nuclear division (63); female meiotic nuclear division (51); meiotic chromosome segregation (109); meiotic spindle midzone assembly (2)
